GO term: glucuronosyltransferase activity
Species: Sus scrofa
Database: Gene Ontology annotations
Description: Catalysis of the reaction: glucuronate acceptor + UDP-alpha-D-glucuronate = acceptor beta-D-glucuronoside + H+ + UDP.
Identifier: GO:0015020
Parent terms: is a UDP-glycosyltransferase activity; is a hexosyltransferase activity
Child terms with annotated genes: galactosylgalactosylxylosylprotein 3-beta-glucuronosyltransferase activity (3); N-acetylglucosaminyl-proteoglycan 4-beta-glucuronosyltransferase activity (2); N-acetylgalactosaminyl-proteoglycan 3-beta-glucuronosyltransferase activity (4)
Aspect: molecular function
Evidence codes: IBA biological aspect of ancestor; IEA electronic annotation

Genes annotated directly (2):
- LARGE1 (LARGE xylosyl- and glucuronyltransferase 1): enables, IBA; IEA
- LARGE2 (LARGE xylosyl- and glucuronyltransferase 2): enables, IBA; IEA

Genes annotated directly: enables, IEA; IBA (11):
A0A286ZRB6 A0A287A3B9 A0A287A3T4 A0A8D0NP23 A0A8D0PRY3 A0A8W4F6U6 A0A8W4FI10 B4GAT1 LOC100515394 LOC100516628 UGT2B31

Genes annotated directly: enables, IEA (4):
UGT1A6, B3GAT3, CSGALNACT1, A0A287B562

Genes annotated directly: enables, IBA (5):
A0A5G2QJ39, EXT1, EXTL1, F1RUQ4, I3LTQ3

Further genes annotated to more specific terms (7):
- CHPF2 (chondroitin polymerizing factor 2)
- CHSY1 (chondroitin sulfate synthase 1)
- CHPF (chondroitin polymerizing factor)
- B3GAT1 (beta-1,3-glucuronyltransferase 1)
- B3GAT2 (beta-1,3-glucuronyltransferase 2)
- CHSY3 (chondroitin sulfate synthase 3)
- EXT2 (exostosin glycosyltransferase 2)
